Organism: Danio rerio
Source: Gene Ontology annotations
Aspect: biological process
Evidence codes: IBA biological aspect of ancestor; IEA electronic annotation; IMP mutant phenotype; ISS sequence or structural similarity

Genes annotated directly (8):
- nsrp1 (nuclear speckle splicing regulatory protein 1): involved in, IEA
- prpf31 (PRP31 pre-mRNA processing factor 31 homolog (yeast)): acts upstream of or within, IMP PMID:33476374
- rbfox2 (RNA binding fox-1 homolog 2): involved in, IEA
- rbm15 (RNA binding motif protein 15): involved in, IBA; IEA
- rbm24a (RNA binding motif protein 24a): involved in, ISS; IBA
- snrpc (small nuclear ribonucleoprotein polypeptide C): acts upstream of or within, IMP PMID:21468032
- srrm3 (serine/arginine repetitive matrix 3): acts upstream of or within, IMP PMID:35858306
- wtap (WT1 associated protein): involved in, IEA; ISS; IBA

Genes annotated directly: involved in, IBA (15):
- srsf9 (serine and arginine rich splicing factor 9)
- celf3b (cugbp, Elav-like family member 3b)
- rbm4.1 (RNA binding motif protein 4.1)
- nova2
- rbm24b (RNA binding motif protein 24b)
- celf2 (cugbp, Elav-like family member 2)
- celf3a (cugbp, Elav-like family member 3a)
- rbm7 (RNA binding motif protein 7)
- celf4 (CUGBP, Elav-like family member 4)
- srsf1a (serine and arginine rich splicing factor 1a)
- celf1 (cugbp, Elav-like family member 1)
- rbm25b (RNA binding motif protein 25b)
- khdrbs2 (KH RNA binding domain containing, signal transduction associated 2)
- rbm25a (RNA binding motif protein 25a)
- srsf1b (serine and arginine rich splicing factor 1b)

Genes annotated directly: involved in, IEA; IBA (6):
- puf60a (poly-U binding splicing factor a)
- puf60b (poly-U binding splicing factor b)
- rbfox1 (RNA binding fox-1 homolog 1)
- rbfox1l (RNA binding fox-1 homolog 1, like)
- rbfox3a (RNA binding fox-1 homolog 3a)
- rbfox3b (RNA binding fox-1 homolog 3b)

Genes annotated directly: involved in, ISS (8):
arglu1b, eif4a3, smu1a, arglu1a, rbm8a, rbmx, rbpms2a, magoh

GO term: regulation of alternative mRNA splicing, via spliceosome
Any process that modulates the frequency, rate or extent of alternative splicing of nuclear mRNAs.
Identifier: GO:0000381
Synonyms: regulation of alternative nuclear mRNA splicing, via spliceosome
Parent terms: is a regulation of mRNA splicing, via spliceosome
Regulates: regulates alternative mRNA splicing, via spliceosome
